Organism: Mus musculus
Source: Enrichr library MGI Mammalian Phenotype 2017
Set type: genes associated with a phenotype

Genes (9):
Col2a1, Gne, Gpr4, Hnrnpd, Mafb, Nphs2, Pdgfrb, Prdx6, Tnnt3

Gene list: MP:0000533 kidney hemorrhage
